Pathway: asthma pathway
Species: Homo sapiens
Database: Rat Genome Database Pathway Ontology annotations
Description: Asthma, a complex condition with many phenotypic manifestations, is primarily characterized by inflammation of the airways. Environmental and genetic factors contribute to it through complex and incompletely understood interactions.
Identifier: PW:0001022
Synonyms: asthma disease pathway
Parent terms: is a immune system disease pathway; is a respiratory system disease pathway
Evidence codes: IEA electronic annotation

Genes annotated directly: IEA from KEGG (30):
CCL11, CD40, CD40LG, EPX, FCER1A, FCER1G, HLA-DMA, HLA-DMB, HLA-DOA, HLA-DOB, HLA-DPA1, HLA-DPB1, HLA-DQA1, HLA-DQA2, HLA-DQB1, HLA-DRA, HLA-DRB1, HLA-DRB3, HLA-DRB4, HLA-DRB5, IL10, IL13, IL3, IL4, IL5,
IL9, MS4A2, PRG2, RNASE3, TNF
